Organism: Homo sapiens
Source: miEAA, GO Annotations indirect mature

microRNAs (47):
hsa-miR-650, hsa-miR-148a-5p, hsa-miR-7849-3p, hsa-miR-6806-3p, hsa-miR-4465, hsa-miR-1827, hsa-miR-3924, hsa-miR-92a-3p, hsa-miR-424-5p, hsa-miR-193b-3p, hsa-miR-630, hsa-miR-103a-3p, hsa-miR-25-3p, hsa-miR-16-5p, hsa-miR-567, hsa-miR-136-5p, hsa-miR-15a-5p, hsa-miR-6796-3p, hsa-miR-4666b, hsa-miR-503-5p, hsa-miR-21-5p, hsa-miR-335-5p, hsa-miR-646, hsa-miR-374b-3p, hsa-miR-5580-3p,
hsa-miR-3168, hsa-miR-23b-3p, hsa-miR-93-5p, hsa-miR-107, hsa-miR-3612, hsa-miR-1297, hsa-miR-4272, hsa-miR-297, hsa-miR-15b-5p, hsa-miR-5697, hsa-miR-4524a-5p, hsa-miR-6838-5p, hsa-miR-195-5p, hsa-miR-615-3p, hsa-miR-1305, hsa-miR-873-5p, hsa-miR-26b-5p, hsa-miR-4524b-5p, hsa-miR-26a-5p, hsa-miR-4695-5p, hsa-miR-3928-5p, hsa-miR-497-5p

microRNA set: ubiquitin-dependent protein catabolic process via the N-end rule pathway (GO:0071596)
